# methionine-tRNA ligase activity

Organism: Macaca mulatta
Source: Gene Ontology annotations
Aspect: molecular function
Evidence codes: IBA biological aspect of ancestor; IEA electronic annotation

Catalysis of the reaction: ATP + L-methionine + tRNA(Met) = AMP + diphosphate + L-methionyl-tRNA(Met).

Genes annotated directly (2):
- MARS1 (methionyl-tRNA synthetase 1): enables, IEA; IBA
- MARS2 (methionyl-tRNA synthetase 2, mitochondrial): enables, IBA; IEA

Identifier: GO:0004825
Synonyms: methionyl-tRNA synthetase activity
Parent terms: is a aminoacyl-tRNA ligase activity
